Rhinophylla fischerae: curated Gene Ontology annotations
Source: UniProt-GOA
Evidence codes: ISS sequence or structural similarity

mitochondrial inner membrane (cellular component, GO:0005743)
- MT-CYB (Cytochrome b): located in, ISS
